Regulator: RSF1 (remodeling and spacing factor 1)
Species: Homo sapiens
Database: RegNetwork

Targets (2):
- NFKB1 (nuclear factor kappa B subunit 1)
- SMARCA5 (SNF2 related chromatin remodeling ATPase 5)
